Organism: Homo sapiens
Source: MSigDB 2026.2.Hs, Human Phenotype Ontology

Members (17):
DHRS3 TP63 KAT5 MED16 KIF7 MED12 MID1 SMAD4 HYAL2 PTCH1 TAPT1 HYLS1 AMOTL1 LRRC7 SUMO1 GDF11 EXOC3L2

Gene set: HP_UNILATERAL_CLEFT_LIP
Unilateral cleft lip. A non-midline cleft of the upper lip on one side only. [https://orcid.org/0000-0002-0736-9199]
Exact source: HP:0100333
